Organism: Homo sapiens
Source: Enrichr library DisGeNET
Set type: genes associated with a disease
Resource: https://www.disgenet.org

Genes (21):
ACE2, CALB2, CALM1, CALM2, CALM3, CAMKMT, CD58, CEACAM5, GJA3, HP, HSF4, ICAM1, IL6, KRIT1, PECAM1, PRRT2, RN7SL263P, TBPL1, TERF2, TM7SF2, TSC2

Gene list: CATARACT, MARNER TYPE
